Organism: Homo sapiens
Source: ChEA3, ARCHS4 co-expression library
Content: the 300 genes whose expression follows the factor's most closely across public RNA-seq samples

Co-expressed genes (300):
CCDC122, CFAP69, GADL1, CCDC125, INTU, HTN1, WTIP, FAM228B, FRK, FBXO15, TMEM212, KCNV1, ADAM32, SHISA9, ZNF471, MCF2L2, RPAP2, ABCA9, CCDC169, WDPCP, AKR1B15, TIGD1, CLN5, NXNL2, ZNF670-ZNF695,
PCDHA4, ACOT11, MIPOL1, ASB3, TPH2, ADAMTSL3, ASTN2, FGF13, SPTLC3, SPATA6L, KIR3DX1, TEX9, OLA1P3, KIAA1328, TMEM182, CYSLTR1, INO80C, EPPIN, FSIP2, ZSCAN30, ODF2L, REXO1L1P, SRD5A1, B4GALNT2, FCRL5,
GALR1, TCAF2, CYP46A1, FAM221A, MYLK3, SULT1B1, MYORG, PKD1L2, CAPS2, CYB5R5, IGFL4, ABCC9, TRAPPC3L, ORC4, ASPA, ATP9B, TTC7B, HTRA4, ZNF793, DYNAP, DELEC1, HNRNPA1P54, ZNF562, EFCAB6, SFT2D2,
TMC2, EFCAB3, POTEC, APOL4, ZNF519, CCDC144A, CA5A, RASEF, HELB, LDHAL6CP, ZBTB8B, MPV17L, ZNF37BP, ZNF37A, ERVW-1, CCDC90B, STK33, ATP10B, TOGARAM2, SLC14A2, KCNE4, LHFPL5, KCNB1, CCDC30, SLFN12L,
EFCAB12, SZT2, AP4S1, GLIPR1L2, ATXN3, PARP15, NEDD4, GSTO2, TCF23, GPR137C, POU5F2, WHAMMP3, RPS6KA5, SLC35E3, CFAP54, SHC4, SLC22A25, NPFFR1, OPHN1, LCLAT1, HLA-L, KIAA2012, ZNF506, ZDHHC15, CFAP92,
PPP5D1P, EYS, CYB5R4, DDHD1, ZNF445, HCAR1, BLOC1S6, CECR7, TMEM45A, ZNF774, FOXL2NB, NPAP1, HLA-DQA1, ACBD7, TCTN1, PUS7L, TLCD2, MGAT4C, ZNF891, ARHGAP28, ANKRD20A19P, LRRC57, ANKRD36BP2, TRIM73, ZNF780A,
ZNF556, DMAC2L, CNKSR3, OR7D2, RDH16, OR11A1, EFHC1, SCART1, MORC4, KPNA5, PXMP4, PEAK1, U2AF2, UNC80, HYKK, GABPB2, TSLIG3C, TTC34, ALG11, CFLAR, ANKLE1, ZNF713, PATE4, PRDM5, ALPK1,
RILPL1, CA5B, GTF2IP7, FAM47E, WFDC1, XKR9, PGBD2, ABCA6, ANKRD20A3P, EPB41L4A, GRAMD4P3, ZNF26, KIF6, TCEANC2, ZNF850, METTL21A, GK5, SLC9A4, SBSPON, PPIAL4G, RGPD5, ZNF431, XRCC2, PRDM7, TBC1D32,
SLC35A3, CYP27C1, KCNJ5, ZNF480, ASB4, NIBAN3, GLB1L3, HTN3, LRRC59, ZNF280D, ZBTB8A, LRRC74B, PRPF19, IQCF3, CATSPERG, CSPG4P12, ZNF675, F2RL3, C5AR2, MTO1, GANAB, SZRD1, SDF4, GYG2P1, CDKL5,
NOS1, AGO3, ZNF382, SLC25A16, SLC27A5, BCAS4, C2CD3, CCDC148, KYNU, DNAJC10, CFAP221, XPNPEP3, ADGRD2, GTF2IRD2, TEX35, TMEM192, HNRNPL, MORN3, CCDC144BP, GNRHR2, HERC2P8, ZNF8, HERC2P5, TRMT9B, KLRD1,
SULT1C5P, DPY19L2P2, SEC61A1, FBXO48, ZNF814, FAM227A, TBC1D8B, YKT6, USP5, ZKSCAN3, PLEKHD1, ANKRD20A8P, HDGF, PCDHB1, XAF1, OPRM1, TMEM266, OR4A14P, DCDC1, SUCLG2P4, ZNF665, PACRGL, ZNF587, GOLGA2P5, IRAK1BP1,
CCDC81, RGSL1, MAS1, PTCHD1, TMEM213, OPRD1, KCNC4, TRAF7, GSG1, ZNF667, EIF4H, NACC1, PES1, PLEKHA5, RAB35, MAGI2, MBD5, DRC8, SACK1F, UTS2B, PDE4C, CYP3A5, ZNF554, CMSS1, NUGGC

Transcription factor: KLF8 (KLF transcription factor 8)
